glaucoma
Rattus norvegicus, Rat Genome Database disease ontology annotations

An eye disease that is characterized by an unstable or a sustained increase in the intraocular pressure which the eye cannot withstand without damage to its structure or impairment of its function.

Identifier: DOID:1686
Synonyms: glaucomas
Parent terms: is a eye disease; is a ocular hypertension
Child terms with annotated genes: primary congenital glaucoma (8); proximal renal tubular acidosis-ocular anomaly syndrome (1); Weill-Marchesani syndrome 2 (1); cataract 50 with or without glaucoma (1); anterior segment dysgenesis 3 (2); anterior segment dysgenesis 4 (1); open-angle glaucoma (77); phacogenic glaucoma (19); angle-closure glaucoma (23); neovascular glaucoma (3); Normal Tension Glaucoma (2); Microspherophakia (3); Glaucoma 3, Primary Infantile, B (3); Early-Onset Glaucoma (1)
Evidence codes: IDA direct assay; IEP expression pattern; IMP mutant phenotype; ISO sequence orthology; ISS sequence or structural similarity; TAS traceable author statement

Genes annotated directly (85):
- Wdr36 (WD repeat domain 36): susceptibility, ISO PMID:17960130; ISO PMID:19347049; ISO PMID:22025897
- Serpine1 (serpin family E member 1): ISO PMID:15710819
- Ngfr (nerve growth factor receptor): IDA PMID:20943663
- Tek (TEK receptor tyrosine kinase): ISO from ClinVar PMID:25741868
- RT1-Db1 (RT1 class II, locus Db1): susceptibility, ISO PMID:10511023
- Vegfa (vascular endothelial growth factor A): IEP PMID:18728749; IMP PMID:23416159
- Bax (BCL2 associated X, apoptosis regulator): IEP PMID:24357921
- Pbx1 (PBX homeobox 1): IEP PMID:28990066; ISO PMID:28990066
- Becn1 (beclin 1): IEP PMID:22476098
- Crebbp (CREB binding lysine acetyltransferase): ISO from ClinVar PMID:17576681
- Map1lc3a (microtubule-associated protein 1 light chain 3 alpha): IEP PMID:24136224
- Sncg (synuclein, gamma): IEP PMID:11933054; ISO PMID:18728752
- Ntrk2 (neurotrophic receptor tyrosine kinase 2): IDA PMID:20357199; IEP PMID:10711692 | treatment, IEP PMID:32872441
- Txn1 (thioredoxin 1): IEP PMID:18701913
- Hnf4a (hepatocyte nuclear factor 4, alpha): ISO PMID:28990066
- Tdrd7 (tudor domain containing 7): ISO from CTD PMID:21436445
- Mir200c (microRNA 200c): treatment, IMP PMID:23272142
- Cyp1b1 (cytochrome P450, family 1, subfamily b, polypeptide 1): ISO from ClinVar PMID:17164573
- Hdac1 (histone deacetylase 1): IEP PMID:28990066; ISO PMID:28990066
- Nhs (NHS actin remodeling regulator): ISO from ClinVar PMID:14564667
- Nf1 (neurofibromin 1): ISO from ClinVar PMID:10712197
- Cx3cr1 (C-X3-C motif chemokine receptor 1): ISO PMID:24989686
- Eef2 (eukaryotic translation elongation factor 2): ISO PMID:20107165
- Bad (BCL2-associated agonist of cell death): IEP PMID:16103353
- Arhgef12 (Rho guanine nucleotide exchange factor 12): ISO from ClinVar PMID:25741868
- Jun (Jun proto-oncogene, AP-1 transcription factor subunit): ISO PMID:28990066
- Cntf (ciliary neurotrophic factor): ISO PMID:19060281 | ameliorates, IDA PMID:14725620
- Cdkn2b (cyclin-dependent kinase inhibitor 2B): ISO from CTD PMID:21532571
- Ccnd2 (cyclin D2): IEP PMID:18055803
- Epo (erythropoietin): IEP PMID:17554621; ISO PMID:17554621; ISO PMID:19741249
- Sqstm1 (sequestosome 1): IEP PMID:24136224
- Opa1 (OPA1, mitochondrial dynamin like GTPase): ISO from ClinVar | treatment, ISO PMID:18936150; ISO PMID:20664796
- Rftn1 (raftlin lipid raft linker 1): IEP PMID:28990066; ISO PMID:28990066
- Tnf (tumor necrosis factor): IEP PMID:20574020; IMP PMID:22802951; ISO PMID:17151265; 1 more
- Frem2 (FRAS1 related extracellular matrix 2): ISO from ClinVar PMID:25741868
- Epor (erythropoietin receptor): IEP PMID:17554621
- Gem (GTP binding protein overexpressed in skeletal muscle): IEP PMID:28990066
- Col4a1 (collagen type IV alpha 1 chain): ISO from ClinVar PMID:3691802
- Cdkn2a (cyclin-dependent kinase inhibitor 2A): ISO from CTD PMID:21532571
- Fas (Fas cell surface death receptor): ISO PMID:19043361
- Bdnf (brain-derived neurotrophic factor): IEP PMID:10711692 | treatment, IDA PMID:21498611; ISO PMID:19422885; ISO PMID:32872441
- Klhl7 (kelch-like family member 7): ISO from ClinVar PMID:27392078
- Foxd3 (forkhead box D3): ISO PMID:28990066
- Apoa4 (apolipoprotein A4): ISO PMID:21078314
- Bex3 (brain expressed X-linked 3): IEP PMID:19682984
- Optn (optineurin): susceptibility, ISO PMID:16148883
- Ids (iduronate 2-sulfatase): ISO from ClinVar PMID:11858372
- Ace2 (angiotensin converting enzyme 2): treatment, IDA PMID:23702784
- Zeb1 (zinc finger E-box binding homeobox 1): ISO from ClinVar PMID:16252232
- Mir145 (microRNA 145): ameliorates, IMP PMID:34291866
- Ago2 (argonaute RISC catalytic component 2): exacerbates, ISO PMID:29392316
- Myoc (myocilin): TAS PMID:10833334; ISO from ClinVar PMID:10196380; ISO from CTD PMID:30389787
- Cdkn1b (cyclin-dependent kinase inhibitor 1B): IEP PMID:16707124
- Xylt2 (xylosyltransferase 2): ISO from ClinVar PMID:26027496
- Kcna1 (potassium voltage-gated channel subfamily A member 1): ISO from ClinVar PMID:28492532
- Apoe (apolipoprotein E): ISO from GAD PMID:15118671
- Atf2 (activating transcription factor 2): IEP PMID:17586494
- Nmnat3 (nicotinamide nucleotide adenylyltransferase 3): treatment, IDA PMID:24136224
- Heph (hephaestin): ISO PMID:28990066
- Mas1 (MAS1 proto-oncogene, G protein-coupled receptor): treatment, IMP PMID:23702784
- Txnip (thioredoxin interacting protein): IEP PMID:18701913
- RT1-Bb (RT1 class II, locus Bb): susceptibility, ISO PMID:10511023
- Mmp9 (matrix metallopeptidase 9): ISO PMID:16185954
- Ptpn11 (protein tyrosine phosphatase, non-receptor type 11): IEP PMID:30341011; ISO PMID:30341011 | treatment, IMP PMID:30341011
- Selenbp1 (selenium binding protein 1): ISO PMID:28990066
- Lingo1 (leucine rich repeat and Ig domain containing 1): treatment, ISO PMID:19422885
- Ccr5 (C-C motif chemokine receptor 5): ISO PMID:16159632
- Ptch1 (patched 1): ISO from ClinVar PMID:25637381
- Ntrk1 (neurotrophic receptor tyrosine kinase 1): IDA PMID:20943663; IEP PMID:18817846
- Bcl2 (BCL2, apoptosis regulator): IEP PMID:24357921
- Muc5ac (mucin 5AC, oligomeric mucus/gel-forming): ISO PMID:16809382
- Tgfb2 (transforming growth factor, beta 2): ISO from CTD PMID:20375339
- Gnaq (G protein subunit alpha q): ISO from ClinVar PMID:23656586
- Foxc1 (forkhead box C1): ISO PMID:18498376
- Ltbp2 (latent transforming growth factor beta binding protein 2): ISO from CTD PMID:19361779; ISO from ClinVar PMID:25741868
- Mylk (myosin light chain kinase): ISO from CTD PMID:20375339
- Cfh (complement factor H): ISO PMID:20484586
- Adamts17 (ADAM metallopeptidase with thrombospondin type 1 motif, 17): ISO from ClinVar PMID:25741868
- Ngf (nerve growth factor): IEP PMID:18938194
- Id1 (inhibitor of DNA binding 1): ISO PMID:28990066
- Slc4a4 (solute carrier family 4 member 4): ISO from CTD PMID:18614622
- Cdk13 (cyclin-dependent kinase 13): ISO from ClinVar PMID:25741868
- Nefh (neurofilament heavy chain): IEP PMID:28498493
- Ptgs1 (prostaglandin-endoperoxide synthase 1): ISO PMID:11391707
- Anxa3 (annexin A3): IEP PMID:18055803

Genes annotated directly: ISO from ClinVar (7):
Arid1b, Bcor, Bptf, Chd7, Fat4, Prps1, Tbce

Genes annotated directly: ISS from MouseDO (4):
- Lgr4 (leucine-rich repeat-containing G protein-coupled receptor 4)
- Mettl23 (methyltransferase 23, arginine)
- Pitx2 (paired-like homeodomain 2)
- Sh3pxd2b (SH3 and PX domains 2B)

Further genes annotated to more specific terms (89):
Tyr, Adrb1, Efemp1, Asb10, Sod1, Trpm3, Vldlr, Hgf, Rbms3, Slc1a3, Anapc2, Mmp1, Flt1, Thbs1, Sbf2, Cav2, Ogg1, Epdr1, Loxl1, Col1a1, Lyst, Col11a1, Plekha7, Adipoq, Eln,
Cat, Tap1, Cdkn1a, Esr2, Prss56, Txnrd2, Ifih1, Tbk1, Fbn1, Agpat1, Edn1, Afap1, Pax6, Fastkd1, Pon1, Mbl2, Cav1, Meis2, Adamts10, Nos3, Gstt1, Crp, Glul, Il10, Gpnmb,
Lamb2, Apoc3, Myrf, Hspd1, Ddx3x, Cacna1a, Col6a3, Acvr1, Gstm1, Glis3, Fndc3b, Gucy1a1, Tlr4, Slc19a2, Ntm, Fermt2, Chat, Ptgs2, Kcnq2, Tfap2b, Gmds, Tlcd5, Atxn2, Card10, Col18a1,
Clu, Il2, Adrb2, Ntf4, Ift140, Slc1a1, Sod2, Tp53, Pomp, Mthfr, Tmco1, Kdr, Stra6, Il6
